# gga-miR-33-3p

Organism: Gallus gallus
Source: miRDB v6.0
Method: targets predicted by MirTarget, scored from 50 to 100; a score above 80 is most likely real

Predicted targets, score 80 to 90 (30):
ATVR1, BCL2, C8B, CA12, CASP6, CFL2, DCAF7, DST, GRM1, HDAC9, ITFG1, KCNAB1, LOC107053870, MEF2A, NTN4, PAG1, PDLIM5, PLA2G15, PMS1, RABEP1, SLC27A6, SLX4, SPATA22, SRSF6, TCP11,
TGFB3, THNSL2, TMEM200A, UGT8, ZDHHC8

Predicted targets, score 90 to 100 (10):
ANKRD40, CDH5, ERBB4, EXT1, KLHL41, LIMO1, PARVA, PM20D2, SHISA9, TLK1

Transcript models since retired from RefSeq, score 80 or more (25):
XM_015290127, XM_015276125, XM_015294631, XM_015290131, XM_004939934, XM_015281423, XM_004939933, XM_004941191, XM_015278522, XM_413799, XM_015285934, XM_015290132, XM_015281426, XM_015281427, XM_015275255, XM_015278509, XM_015292499, XM_003640519, XM_004942746, XM_015282854, XM_015294629, XM_015281424, XM_015285935, XM_015290134, XM_015290133
